# PDGFR-beta signaling pathway

Organism: Mus musculus
Source: NCI-Nature Pathway Interaction Database, Enrichment Map gene sets
Note: members projected from human orthologs

Genes (123):
- Abi1 (abl interactor 1)
- Abl1 (Abl proto-oncogene 1, non-receptor tyrosine kinase)
- Actn4 (actinin alpha 4)
- Actr2 (actin related protein 2)
- Actr3 (ARP3 actin-related protein 3)
- Afdn (afadin, adherens junction formation factor)
- Arap1 (ArfGAP with RhoGAP domain, ankyrin repeat and PH domain 1)
- Arhgap35 (Rho GTPase activating protein 35)
- Arhgdia (Rho GDP dissociation inhibitor alpha)
- Arpc1b (actin related protein 2/3 complex, subunit 1B)
- Arpc2 (actin related protein 2/3 complex, subunit 2)
- Arpc3 (actin related protein 2/3 complex, subunit 3)
- Arpc4 (actin related protein 2/3 complex, subunit 4)
- Arpc5 (actin related protein 2/3 complex, subunit 5)
- Baiap2 (brain-specific angiogenesis inhibitor 1-associated protein 2)
- Bcar1 (breast cancer anti-estrogen resistance 1)
- Blk (Blk proto-oncogene, Src family tyrosine kinase)
- Braf (B-Raf proto-oncogene, serine/threonine kinase)
- Brk1 (BRICK1, SCAR/WAVE actin-nucleating complex subunit)
- Cbl (Cbl proto-oncogene)
- Crk (Crk proto-oncogene, adaptor protein)
- Csk (c-src tyrosine kinase)
- Cttn (cortactin)
- Cyfip2 (cytoplasmic FMR1 interacting protein 2)
- Dnm2 (dynamin 2)
- Dock4 (dedicator of cytokinesis 4)
- Dok1 (docking protein 1)
- Eif2ak2 (eukaryotic translation initiation factor 2-alpha kinase 2)
- Elk1 (ETS transcription factor ELK1)
- Eps8 (EGFR pathway substrate 8)
- Fgr (FGR proto-oncogene, Src family tyrosine kinase)
- Fos (Fos proto-oncogene, AP-1 transcription factor subunit)
- Fyn (Fyn proto-oncogene, Src family tyrosine kinase)
- Gab1 (growth factor receptor bound protein 2-associated protein 1)
- Grb10 (growth factor receptor bound protein 10)
- Grb2 (growth factor receptor bound protein 2)
- Hck (Hck proto-oncogene, Src family tyrosine kinase)
- Hras (Hras proto-oncogene, GTPase)
- Iqgap1 (IQ motif containing GTPase activating protein 1)
- Itgav (integrin alpha V)
- Itgb3 (integrin beta 3)
- Jak2 (Janus kinase 2)
- Jun (Jun proto-oncogene, AP-1 transcription factor subunit)
- Jund (jun D proto-oncogene, AP-1 transcription factor subunit)
- Kras (Kras proto-oncogene, GTPase)
- Ksr1 (kinase suppressor of ras 1)
- Lck (lck proto-oncogene, Src family tyrosine kinase)
- Lrp1 (low density lipoprotein receptor-related protein 1)
- Lyn (Lyn proto-oncogene, Src family tyrosine kinase)
- Map2k1 (mitogen-activated protein kinase kinase 1)
- Map2k2 (mitogen-activated protein kinase kinase 2)
- Map2k4 (mitogen-activated protein kinase kinase 4)
- Map2k7 (mitogen-activated protein kinase kinase 7)
- Mapk1 (mitogen-activated protein kinase 1)
- Mapk10 (mitogen-activated protein kinase 10)
- Mapk3 (mitogen-activated protein kinase 3)
- Mapk8 (mitogen-activated protein kinase 8)
- Mapk9 (mitogen-activated protein kinase 9)
- Myc (Myc proto-oncogene, bHLH transcription factor)
- Myocd (myocardin)
- Nck1 (non-catalytic region of tyrosine kinase adaptor protein 1)
- Nck2 (non-catalytic region of tyrosine kinase adaptor protein 2)
- Nckap1 (NCK-associated protein 1)
- Nherf1 (NHERF family PDZ scaffold protein 1)
- Nherf2 (NHERF family PDZ scaffold protein 2)
- Nras (Nras proto-oncogene, GTPase)
- Pag1 (phosphoprotein associated with glycosphingolipid microdomains 1)
- Pak1 (p21 (RAC1) activated kinase 1)
- Pdgfb (platelet derived growth factor subunit B)
- Pdgfrb (platelet derived growth factor receptor, beta polypeptide)
- Pik3ca (phosphatidylinositol-4,5-bisphosphate 3-kinase catalytic subunit alpha)
- Pik3cb (phosphatidylinositol-4,5-bisphosphate 3-kinase catalytic subunit beta)
- Pik3cg (phosphatidylinositol-4,5-bisphosphate 3-kinase catalytic subunit gamma)
- Pik3r1 (phosphoinositide-3-kinase regulatory subunit 1)
- Pik3r6 (phosphoinositide-3-kinase regulatory subunit 6)
- Pin1 (peptidyl-prolyl cis/trans isomerase, NIMA-interacting 1)
- Pla2g4a (phospholipase A2, group IVA (cytosolic, calcium-dependent))
- Plcg1 (phospholipase C, gamma 1)
- Ppp2ca (protein phosphatase 2 (formerly 2A), catalytic subunit, alpha isoform)
- Ppp2r1a (protein phosphatase 2, regulatory subunit A, alpha)
- Ppp2r2b (protein phosphatase 2, regulatory subunit B, beta)
- Prkca (protein kinase C, alpha)
- Prkcd (protein kinase C, delta)
- Prkce (protein kinase C, epsilon)
- Pten (phosphatase and tensin homolog)
- Ptpn1 (protein tyrosine phosphatase, non-receptor type 1)
- Ptpn11 (protein tyrosine phosphatase, non-receptor type 11)
- Ptpn2 (protein tyrosine phosphatase, non-receptor type 2)
- Ptprj (protein tyrosine phosphatase receptor type J)
- Rab4a (RAB4A, member RAS oncogene family)
- Rab5a (RAB5A, member RAS oncogene family)
- Rac1 (Rac family small GTPase 1)
- Raf1 (Raf1 proto-oncogene, serine/threonine kinase)
- Rap1a (Rap1a member of RAS oncogene family)
- Rap1b (RAS related protein 1b)
- Rapgef1 (Rap guanine nucleotide exchange factor (GEF) 1)
- Rasa1 (RAS p21 protein activator 1)
- Rhoa (ras homolog family member A)
- Rps6ka3 (ribosomal protein S6 kinase A3)
- S1pr1 (sphingosine-1-phosphate receptor 1)
- Sfn (stratifin)
- Shc1 (src homology 2 domain-containing transforming protein C1)
- Sipa1 (signal-induced proliferation associated gene 1)
- Sla (src-like adaptor)
- Sos1 (SOS Ras/Rac guanine nucleotide exchange factor 1)
- Sphk1 (sphingosine kinase 1)
- Src (src proto-oncogene, non-receptor tyrosine kinase)
- Srf (serum response factor)
- Stat1 (signal transducer and activator of transcription 1)
- Stat3 (signal transducer and activator of transcription 3)
- Stat5a (signal transducer and activator of transcription 5A)
- Stat5b (signal transducer and activator of transcription 5B)
- Tagln (transgelin)
- Usp6nl (USP6 N-terminal like)
- Vav2 (vav guanine nucleotide exchange factor 2)
- Wasf2 (WASP family, member 2)
- Wasl (WASP like actin nucleation promoting factor)
- Yes1 (YES proto-oncogene 1, Src family tyrosine kinase)
- Ywhab (tyrosine 3-monooxygenase/tryptophan 5-monooxygenase activation protein, beta polypeptide)
- Ywhae (tyrosine 3-monooxygenase/tryptophan 5-monooxygenase activation protein, epsilon polypeptide)
- Ywhag (tyrosine 3-monooxygenase/tryptophan 5-monooxygenase activation protein, gamma polypeptide)
- Ywhah (tyrosine 3-monooxygenase/tryptophan 5-monooxygenase activation protein, eta polypeptide)
- Ywhaz (tyrosine 3-monooxygenase/tryptophan 5-monooxygenase activation protein, zeta polypeptide)
